Organism: Macaca mulatta
Source: Gene Ontology annotations
Aspect: molecular function
Evidence codes: IEA electronic annotation

Genes annotated directly (1):
- HSD11B1L (hydroxysteroid 11-beta dehydrogenase 1 like): enables, IEA

GO term: cortisol dehydrogenase (NADP+) activity
Catalysis of the reaction: cortisol + NADP+ = cortisone + NADPH + H+.
Identifier: GO:0102196
Parent terms: is a 11-beta-hydroxysteroid dehydrogenase (NADP+) activity
